chr9 136519568 136546259
Homo sapiens, miEAA, miRBase Cluster precursor

microRNAs (2):
hsa-mir-4673 hsa-mir-4674
